Sapanisertib
Homo sapiens, Probes & Drugs

Targets (10):
- MTOR (mechanistic target of rapamycin kinase): inhibitor; biochemical pActivity 8.93; cellular pActivity 7.96; drug target
- PIK3C3 (phosphatidylinositol 3-kinase catalytic subunit type 3): biochemical pActivity 5.17
- PIK3CD (phosphatidylinositol-4,5-bisphosphate 3-kinase catalytic subunit delta): inhibitor; biochemical pActivity 6.64
- PIK3CB (phosphatidylinositol-4,5-bisphosphate 3-kinase catalytic subunit beta): biochemical pActivity 5.33
- MAPKAP1 (MAPK associated protein 1): cellular pActivity 8.3
- PIK3CG (phosphatidylinositol-4,5-bisphosphate 3-kinase catalytic subunit gamma): inhibitor; biochemical pActivity 6.66
- RICTOR (RPTOR independent companion of MTOR complex 2): cellular pActivity 8.3
- PIK3CA (phosphatidylinositol-4,5-bisphosphate 3-kinase catalytic subunit alpha): inhibitor; biochemical pActivity 6.66
- RPTOR (regulatory associated protein of MTOR complex 1): cellular pActivity 9.0
- MLST8 (MTOR associated protein MLST8): cellular pActivity 9.0
